# 15869706-Table3

Organism: Homo sapiens
Source: Harmonizome dataset GeneSigDB Published Gene Signatures
Set type: PubMedID
Association: gene-PubMedID associations by PubMedID of publication reporting gene signature
Measurement: association by data aggregation

Genes (46):
ABCB9 ACACA ADGRL3 ANKRD6 AVP C8A CACNA2D3 CACNB2 CALML3 CAMK1G CAMK2B CCL13 CPEB1 DBP DDO FGFR3 GNAO1 GRIK4 GUCA2B KCNE5 MDM2 MEP1A MYF6 NECTIN1 NEFH
NHLH2 NR1D1 NRN1 OGDHL POU6F2 PPFIA4 RAPGEF3 RHAG RNF6 SLC4A3 SLC6A15 SLC6A8 SLC7A8 SMARCA4 ST18 TFAP2B TRIM2 UPB1 ZNF257 ZNF287 ZXDA

Study: PMID:15869706
Link: http://genesigdb.org/genesigdb/signaturedetail.jsp?signatureId=15869706-Table3
